# hnd-1 (Hand transcription factor 1)

Organism: Caenorhabditis elegans
Source: GTRD 18.06
Method: at least one ChIP-seq meta-cluster of the factor in the promoter, -1000 to +100 bp from the transcription start site

Bound genes (100):
- C41C4.15 (ncRNA)
- E03E2.t1 (tRNA-Ser)
- C10C6.8 (ncRNA)
- F28H6.9 (ncRNA)
- T02E1.9 (ncRNA)
- ZC455.14 (ncRNA)
- C14F11.14 (ncRNA)
- C41C4.9 (uncharacterized protein)
- ears-2 (Nondiscriminating glutamyl-tRNA synthetase EARS2, mitochondrial)
- F44E5.4 (Heat shock protein 70)
- F28H6.t1 (tRNA-Arg)
- T06C12.16 (ncRNA)
- C05D2.17 (ncRNA)
- K06A4.13 (ncRNA)
- F57F5.t1 (tRNA-Ile)
- C33G3.12 (ncRNA)
- K12H4.5 (uncharacterized protein)
- F29C4.t1 (tRNA-Arg)
- T19B4.9 (ncRNA)
- pcrg-1 (Parkin coregulated gene protein homolog)
- T28D6.10 (ncRNA)
- C28G1.8 (ncRNA)
- C41C4.11 (ncRNA)
- M106.6 (ncRNA)
- sec-15 (Exocyst complex component 6)
- chst-1 (Carbohydrate sulfotransferase chst-1)
- twk-5 (Potassium channel domain-containing protein)
- H09I01.2 (ncRNA)
- K10H10.11 (ncRNA)
- dhs-8 (SDR family NAD(P)-dependent oxidoreductase)
- T03F7.14 (ncRNA)
- F38E11.14 (ncRNA)
- R04D3.t2 (tRNA-Val)
- hach-1 (3-hydroxyisobutyryl-CoA hydrolase, mitochondrial)
- atx-2 (Ataxin-2 homolog;Sm domain-containing protein)
- sup-5 (tRNA-Trp)
- W03C9.9 (ncRNA)
- F57F5.7 (ncRNA)
- E04F6.6 (uncharacterized protein)
- ecps-1 (Proteasome component Ecm29 N-terminal domain-containing protein)
- Y43F8C.22 (ncRNA)
- mrps-28 (Mitochondrial Ribosomal Protein, Small)
- ZK265.10 (ncRNA)
- W03G11.t1 (tRNA-Lys)
- H09I01.4 (ncRNA)
- K06A4.t1 (tRNA-Ala)
- F29C4.12 (ncRNA)
- nmad-1 (DNA N6-methyl adenine demethylase)
- B0523.6 (ncRNA)
- uncp-18 (Syntaxin-binding protein 1)
- T07H6.t2 (tRNA-Ala)
- C27H6.5 (ncRNA)
- ZK994.7 (ncRNA)
- R04D3.t3 (tRNA-Pro)
- wrt-3 (Warthog protein 3)
- mlcd-1 (Malonyl-CoA decarboxylase, mitochondrial)
- sre-23 (Serpentine Receptor, class E (Epsilon))
- R01H5.2 (ncRNA)
- idhg-1 (Isocitrate dehydrogenase)
- cpr-9 (Peptidase C1A papain C-terminal domain-containing protein)
- ift-43 (Intraflagellar transport protein 43 homolog)
- F22F1.9 (ncRNA)
- C06G1.t1 (tRNA-His)
- spe-48 (UBA domain-containing protein)
- rpr-1 (ncRNA)
- F55A11.11 (Phosphoglycerate mutase family protein)
- ZK994.t2 (tRNA-Lys)
- spcs-3 (Signal peptidase complex subunit 3)
- K10H10.14 (ncRNA)
- T13C5.6 (Phosphatidic acid phosphatase type 2/haloperoxidase domain-containing protein)
- F55A11.10 (ncRNA)
- B0334.12 (ncRNA)
- C05D2.16 (ncRNA)
- F28H6.7 (CYSTM domain-containing protein)
- F44E5.5 (Heat shock protein 70)
- gcy-33 (Soluble guanylate cyclase gcy-33;guanylate cyclase)
- T19B4.8 (ncRNA)
- T03F7.8 (ncRNA)
- ZC455.t1 (tRNA-Ser)
- T28D6.13 (ncRNA)
- lev-9 (Protein lev-9)
- C04A11.t1 (tRNA-Leu)
- F22F1.t6 (tRNA-Met)
- C28G1.2 (Serpin domain-containing protein)
- C04G6.12 (ncRNA)
- F55A11.13 (ncRNA)
- M01F1.9 (Arrestin_N domain-containing protein)
- mrpr-1 (ncRNA)
- C28G1.9 (ncRNA)
- C33G3.t2 (tRNA-Lys)
- mom-1 (Protein-serine O-palmitoleoyltransferase porcupine)
- C51F7.3 (ncRNA)
- T28D6.15 (ncRNA)
- C28G1.t1 (tRNA-Glu)
- R01H5.t1 (tRNA-Thr)
- 21ur-13979 (ncRNA)
- F22F1.6 (ncRNA)
- C51F7.4 (ncRNA)
- F32E10.10 (ncRNA)
- spgt-1 (Defect at low temperature protein 1)
